# tube morphogenesis

Organism: Mus musculus
Source: miEAA, miRPathDB GO Biological process mature

microRNAs (2):
mmu-miR-135a-5p mmu-miR-135b-5p
